# Type 2 Diabetes Mellitus 1

Organism: Rattus norvegicus
Source: Rat Genome Database disease ontology annotations
Evidence codes: ISO sequence orthology

Genes annotated directly (3):
- Capn10 (calpain 10): ISO from CTD; ISO from OMIM; ISO from ClinVar PMID:11017071
- Ins2 (insulin 2): ISO from ClinVar PMID:20133622
- Lipc (lipase C, hepatic type): ISO from ClinVar PMID:12777476

Identifier: DOID:9007279
Synonyms: NIDDM1; noninsulin-dependent diabetes mellitus 1; T2D1
Parent terms: is a type 2 diabetes mellitus
